Organism: Rattus norvegicus
Source: miEAA, GO Annotations indirect mature

microRNAs (5):
- rno-miR-150-5p
- rno-miR-29b-3p
- rno-miR-124-3p
- rno-miR-29a-3p
- rno-miR-203a-3p

microRNA set: positive regulation of focal adhesion assembly (GO:0051894)
